GO term: forebrain development
Species: Canis lupus familiaris
Database: Gene Ontology annotations
Description: The process whose specific outcome is the progression of the forebrain over time, from its formation to the mature structure. The forebrain is the anterior of the three primary divisions of the developing chordate brain or the corresponding part of the adult brain (in vertebrates, includes especially the cerebral hemispheres, the thalamus, and the hypothalamus and especially in higher vertebrates is the main control center for sensory and associative information processing, visceral functions, and voluntary motor functions).
Identifier: GO:0030900
Synonyms: prosencephalon development
Parent terms: is a animal gross anatomical part developmental process; part of brain development
Child terms with annotated genes: diencephalon development (16); telencephalon development (63); limbic system development (17); cell proliferation in forebrain (11); forebrain regionalization (2); forebrain generation of neurons (23); forebrain cell migration (14); forebrain morphogenesis (1)
Aspect: biological process
Evidence codes: IBA biological aspect of ancestor; IEA electronic annotation

Genes annotated directly (6):
- DRAXIN (dorsal inhibitory axon guidance protein): involved in, IBA; IEA
- NEUROG2 (neurogenin 2): involved in, IBA; IEA
- NEUROG1 (neurogenin 1): involved in, IBA; IEA
- PAX4 (paired box 4): involved in, IBA
- NOG (noggin): involved in, IEA
- HESX1 (HESX homeobox 1): involved in, IEA

Complexes and other annotated entities (2):
- familiaris (dog) lncRNA (ENSCAFG00845021757.1): involved in, IEA
- familiaris (dog) lncRNA (ENSCAFG00000058620.1): involved in, IEA

Further genes annotated to more specific terms (89):
- SRGAP2 (SLIT-ROBO Rho GTPase activating protein 2)
- SALL1 (spalt like transcription factor 1)
- WNT3A (Wnt family member 3A)
- TACC1 (transforming acidic coiled-coil containing protein 1)
- LHX1 (LIM homeobox 1)
- RTN4RL2 (reticulon 4 receptor like 2)
- CDK5R1 (cyclin dependent kinase 5 regulatory subunit 1)
- SEMA6B (semaphorin 6B)
- TRAPPC9 (trafficking protein particle complex subunit 9)
- LHX8 (LIM homeobox 8)
- TBR1 (T-box brain transcription factor 1)
- NARS1 (asparaginyl-tRNA synthetase 1)
- BTBD3 (BTB domain containing 3)
- AKIRIN2 (akirin 2)
- CSF1R (colony stimulating factor 1 receptor)
- ASCL1 (achaete-scute family bHLH transcription factor 1)
- SEMA3E (semaphorin 3E)
- AQP1 (aquaporin 1)
- NRP2 (neuropilin 2)
- WDR62 (WD repeat domain 62)
- TACC2 (transforming acidic coiled-coil containing protein 2)
- EPHB3 (EPH receptor B3)
- INHBA (inhibin subunit beta A)
- SMO (smoothened, frizzled class receptor)
- CNTNAP2 (contactin associated protein 2)
- METTL14 (methyltransferase 14, N6-adenosine-methyltransferase non-catalytic subunit)
- WNT5A (Wnt family member 5A)
- ERBB4 (erb-b2 receptor tyrosine kinase 4)
- SCT (secretin)
- NKX2-6 (NK2 homeobox 6)
- PROX1 (prospero homeobox 1)
- CEP120 (centrosomal protein 120)
- CTNNB1 (catenin beta 1)
- LRRK2 (leucine rich repeat kinase 2)
- TOX (thymocyte selection associated high mobility group box)
- SEMA3A (semaphorin 3A)
- HOOK3 (hook microtubule tethering protein 3)
- HAP1 (huntingtin associated protein 1)
- ARL13B (ADP ribosylation factor like GTPase 13B)
- KIF26A (kinesin family member 26A)
- RAPGEF2 (Rap guanine nucleotide exchange factor 2)
- OGDH (oxoglutarate dehydrogenase)
- DCT (dopachrome tautomerase)
- DAB2IP (DAB2 interacting protein)
- SALL3 (spalt like transcription factor 3)
- SUN1 (Sad1 and UNC84 domain containing 1)
- ZMIZ1 (zinc finger MIZ-type containing 1)
- C12orf57
- FEZF2 (FEZ family zinc finger 2)
- UQCRQ (ubiquinol-cytochrome c reductase complex III subunit VII)
- SMC2 (structural maintenance of chromosomes 2)
- PLXNA4 (plexin A4)
- SUN2 (Sad1 and UNC84 domain containing 2)
- SIN3A (SIN3 transcription regulator family member A)
- LHX6 (LIM homeobox 6)
- NUMBL (NUMB like endocytic adaptor protein)
- MCPH1 (microcephalin 1)
- RTN4RL1 (reticulon 4 receptor like 1)
- PALS1 (protein associated with LIN7 1, MAGUK p55 family member)
- NDEL1 (nudE neurodevelopment protein 1 like 1)
- FOXB1 (forkhead box B1)
- NDNF (neuron derived neurotrophic factor)
- DIXDC1 (DIX domain containing 1)
- TACC3 (transforming acidic coiled-coil containing protein 3)
- GSX2 (GS homeobox 2)
- GSK3B (glycogen synthase kinase 3 beta)
- SIX3 (SIX homeobox 3)
- C21orf91
- SLIT2 (slit guidance ligand 2)
- NFIB (nuclear factor I B)
- OPHN1 (oligophrenin 1)
- PCM1 (pericentriolar material 1)
- KIF14 (kinesin family member 14)
- SHANK3 (SH3 and multiple ankyrin repeat domains 3)
- FOXP2 (forkhead box P2)
- PHACTR1 (phosphatase and actin regulator 1)
- PLXNA1 (plexin A1)
- CCDC85C (coiled-coil domain containing 85C)
- RTN4 (reticulon 4)
- AKNA (AT-hook transcription factor)
- EPHB2 (EPH receptor B2)
- CHD5 (chromodomain helicase DNA binding protein 5)
- PTCHD1 (patched domain containing 1)
- PROP1 (PROP paired-like homeobox 1)
- BLOC1S2 (biogenesis of lysosomal organelles complex 1 subunit 2)
- SZT2 (SZT2 subunit of KICSTOR complex)
- KCNA1 (potassium voltage-gated channel subfamily A member 1)
- WNT2B (Wnt family member 2B)
- PLXNA3 (plexin A3)
